Organism: Mus musculus (genes given as human orthologs)
Source: Harmonizome dataset ENCODE Transcription Factor Binding Site Profiles
Set type: transcription factor binding site profile
Association: gene-transcription factor binding site profile associations by binding of transcription factor near transcription start site of gene in cell line
Measurement: transcription factor DNA-binding by ChIP-seq

Genes (2166):
INTS10, MBLAC2, C8orf82, CST6, H2AC13, ASPH, MDP1, CEP95, ICAM1, ARPC5, GINS4, MTHFD2, DEK, CEP120, AQR, COX6A1, DNMBP, GSTM1, GUCA1B, MYOZ1, KDSR, CIPC, JPT1, DIPK2A, ARL15,
DNER, VMA22, KHDRBS2, DBT, L2HGDH, CHRNB4, IFT38, FMO4, COQ7, CUL4A, KLHL11, DNAI1, GFM1, LRRC8C, EARS2, CEP70, GADD45G, FOXRED2, DDRGK1, FBP2, ACSS2, MORN3, FFAR1, ACCS, ELP6,
MC5R, KLHDC9, C2orf68, CCDC191, EEIG2, CCM2, ABHD8, FERMT3, KCNH4, H2AZ2, CACYBP, NAA50, NAGA, COMT, EXOC8, ADAMTSL5, ERCC4, MARCHF7, KANSL2, GOT1L1, ALLC, CIAO2A, HPS1, LY6G5C, EFNA4,
SPMAP1, CHMP5, KIF1B, CYBB, FGF19, EPC1, C2CD3, GIMAP3P, FBXO6, INHBE, C1QB, FAF2, LRRC3C, LTC4S, HAX1, EXOG, IKZF1, ACTR1A, MEMO1, MIR200C, DNAJC1, GIGYF1, ABHD13, CPT1A, MRM1,
APOB, KCNK15, MPV17, MTRES1, MTMR3, GON7, CCP110, MIR143, MAP3K6, BBS1, ISCU, GDF15, HSBP1, TENT5B, HNRNPK, H3-3A, CSHL1, GPCPD1, MXRA8, MMP17, LZIC, HCN3, PHETA1, MXD1, ADAM9,
FBXO4, GAS1, EHBP1L1, KAT2B, FANCA, FAM199X, CCL25, CDC123, LMBRD1, AKR1B1, ECD, MARS2, MRPL53, APLF, FDPS, KNTC1, ISY1, HARS1, IRAK3, ABHD16A, AP1G2, H1-6, EXOC7, ANO6, DMAP1,
DUSP3, IFT80, GPX4, EMC1, KIF26A, DSCR8, DHX57, DKK4, H2AC21, C11orf58, AFG1L, CASK, N4BP2L2, CRLS1, C1orf35, CPSF1, ASNS, CLCC1, DEF8, LRRC45, CD7, KLHDC4, CDK20, FAAP20, DHRS4,
CDK2AP1, AGBL5, RAMAC, BCAS2, AP1AR, HAUS2, H1-2, KMT2B, IMP4, MRPL17, HIP1, HDDC3, CENPI, CD164, DTYMK, ERLEC1, DAND5, NCAPD3, HAUS4, AP3M1, KHK, DDX47, JAGN1, CGNL1, GBGT1,
MAPKAPK3, LAMTOR2, DCAF6, ANKRD13B, KPNA6, BSX, MSH3, MIGA2, ADPRHL1, LRRC73, IGSF9, ALKBH4, TMEM267, INTS7, FBXL15, ATAD2B, GRK4, C6orf118, LRP4, AP2B1, C4orf36, C8G, FAM161A, MIEN1, BRF1,
HIF3A, MEGF8, GTF2H2, ARHGAP19, IDH1, HECTD3, FBXO9, MTFP1, INO80D, CREB3, FADS1, MRPL38, CRBN, ANKRD44, GPAA1, FAM220A, MYRF, KCNJ11, AIP, CLU, HTR1A, DNAJB12, FMOD, CNMD, CRIP2,
CHMP3, GLI1, CCDC59, ILF3, HEATR5A, CDC5L, CUEDC2, CEP89, GGCT, AADAT, AKAP8L, CHADL, CBLC, DDX39B, IGF1R, GLB1, DAPP1, CAPN5, DNASE1L2, CD300LG, ANKS1A, FGFBP3, LRWD1, MRPL11, DHRS13,
METTL3, MIR1199, MKRN2, IRAG1, CITED2, ANKRD42, KATNAL1, ARMC7, HOXC5, SLC75A1, GBP2, MACROD1, DIP2A, IL20RA, CEP76, EMC8, MRPL23, FAM174C, AP1M1, ARL4A, AIPL1, DNAJB14, CMTM3, CDC14A, MRPL34,
CPEB3, C1RL, ASB7, MAPKBP1, HES1, GNPTAB, ABHD1, MORN2, ASXL2, MIR21, ADNP, FBXO10, CRH, ATP5ME, CNPPD1, MIR499A, GAB3, BATF3, MAP2K7, GADD45B, EIF3F, LRP10, ALG2, LRRC57, NCOA2,
ARHGEF40, MAPK1IP1L, MAN2A1, GNG2, BDH2, MLF2, METTL2A, MATCAP2, MYOM3, APEH, APOA1, MISO1, EMC9, AHCYL1, LETMD1, CCRL2, HDAC10, DRC3, H2BC13, MRTO4, EPHB1, ATXN7L1, CCDC138, AHCTF1, KDM1A,
FUZ, CD276, TENT5A, IL6, M6PR, GEMIN4, LTBP4, COMTD1, AGO2, KLHL24, AMFR, CDC25B, KCNK13, CDC42EP2, INTS4, AP4E1, FBXW5, ATP8B2, GOLGA5, DTL, ADH1A, BOD1L1, APOL2, CORIN, BRWD3,
AMZ2, MATCAP1, B4GALNT1, MAPK14, TIMCC, HOXD12, CORO1C, PRMT2IP, AARS2, ASB3, MMAA, CHORDC1, HSD3B7, IL3RA, FOXA3, DECR2, ARHGAP9, ARCN1, FEM1A, CDK19, HERC3, CBX2, CLBA1, HPCA, CCNL1,
PIMREG, CFAP68, B3GNT3, CCDC71L, CPED1, MTMR10, FHIP2B, MRPS14, ANXA5, MYLK4, LRRC4C, MCM5, MAN1B1, COL12A1, ITPK1, MTTP, ACLY, KIFAP3, AGFG2, MAPKAPK5, MIR187, ATG4D, MAGT1, HOOK2, MCM3AP,
BPTF, C1GALT1, GMFG, HJURP, ADPGK, METTL13, ACADVL, MTFMT, FADS2, CHCT1, CCR10, FAM187B, KHDC4, KREMEN2, ARNT, MYNN, GPX8, MED13, CCDC92, IBA57, GLE1, PIERCE1, IDUA, MRPL40, ALOX12P2,
ATP8B3, LIMD2, FLNB, DLL4, DCAF10, ATAD3A, MEX3B, ATP7A, FOSL2, ADAMTS17, GRIPAP1, CCDC137, ERCC1, LRRK1, EOGT, CTSC, MTNR1A, C16orf46, CLEC4D, KIAA0513, FLT3LG, H2BC11, LACTB2, MAFF, FHDC1,
CROCC, EVA1C, RETREG3, GNL3, ATRNL1, FAAP24, CHMP1A, CD300LD, TOGARAM2, MSRB1, CD151, KIF17, ELAPOR1, DDX24, CABIN1, FAM89B, SACK1D, HYCC1, CDK5RAP3, LTAP1, AP1M2, CREB3L1, DCPH1, EIF4E, MS4A10,
LIMD1, COX11, EIF4B, GADD45GIP1, ANKRD2, IL27RA, C1QA, BMP1, TSLIG3C, DMAC2L, ADAP1, CYP21A2, KDELR1, DPH3, MAPK8IP3, COIL, KCTD7, GRHL1, LITAF, ACBD5, DHDDS, MMACHC, ODAD1, DLEC1, BTBD16,
ERCC8, CNIH4, HIRA, MRPL33, HES2, C17orf75, JMJD7, AKIRIN1, CARS1, AGPAT2, APEX2, GTF3C5, ADPRS, CSNK1G1, BCL2L11, UTP25, CCDC38, CR1L, ETV2, CYBRD1, MIR149, E2F4, INSRR, MED23, CEP55,
AXIN1, CYTH4, DHX33, CCL1, ECHDC1, CIAO3, MARF1, CLPTM1L, INPPL1, NIBAN3, EFNA1, DPH1, MAP7, CGRRF1, AOC2, NCEH1, NCBP3, KLF16, MAPK3, CTC1, TMEM250, CD24, C6orf89, EAPP, TSLIG3B,
INAVA, ALKBH5, FKBP7, ARF5, MARK4, ACYP1, MAN2B1, DOK4, GOSR1, CTSA, GYPA, IRF5, MIR449B, FAM227A, GPR157, BPI, ABCA2, DENND10, GNAT1, AIFM3, AP3D1, B3GNT8, GALP, FAM162A, FBXL22,
CDCA4, MRPS26, MICOS13, ASCL4, DUSP16, ODAD3, CASC3, GRM8, BBIP1, CARM1, CACNB3, CD47, DNPEP, SACK1H, CXCL3, MIR20A, CLCN4, CDC42BPA, GSK3A, IL17RA, ATXN1, AP1S2, GATB, GIPR, DCTPP1,
MCU, CDC42EP4, MARCKSL1, BIVM, HDLBP, CPNE2, ALDOA, FOXJ1, RMP64, HMG20B, ERP27, EXOC6, DHX34, ABHD17B, CYB561D1, CDC16, CDK6, B3GNT1, MEF2D, HMGN5, CIB3, CRTC1, MIR141, LRRC59, ARRDC3,
MIR484, LIN9, CASTOR1, HDHD2, ALKBH2, KLHDC10, ELAC1, INPP5E, CAMK1D, EXO5, ATP5MC2, FAM131B, GRIFIN, DCLRE1A, HEXIM1, ATP5MJ, GRHPR, AGO1, IQUB, MANSC4, TMT1A, MDM2, ARID3A, GYG1, ABCG1,
NAAA, ITGB6, ABRAXAS2, LRRC8A, DNAJC16, CTSO, FAR1, FBXL9P, MED19, IFIH1, FADS6, BAZ1B, HNRNPL, APOBEC2, HNRNPH2, HCST, KIF20B, BOLA3, LSM14A, MLST8, CDIP1, CERT1, IGFBP4, ALDH18A1, KLHL22,
DAPK1, DNAH1, EXT2, LARP7, CASKIN2, ASF1B, DTD1, MIR760, GLIPR2, MORF4L2, ACHE, CENPP, GCLM, MLKL, NARF, BBOF1, DOP1B, DLGAP5, HECTD1, SPMIP4, FRMD6, ATXN7L3, ABI1, ASS1, COL1A1,
GAS2L1, DNAJC14, MTHFD1L, HNRNPDL, BNIP2, MIR5100, FBXO33, GEMIN8, CD96, FNIP2, DUT, AFTPH, BSG, YJU2, MYOG, MRPS21, CHD2, HERC4, NDRG3, FRY, ERLIN2, KDM1B, BSCL2, METTL26, MAP2K1,
MIOS, DNMT3L, FAM241B, H2AC20, H2AC6, DDX55, CTU1, FBXO11, CDS2, MED27, BYSL, MELTF, MINK1, MOCS1, CALCOCO2, MSI1, FHIP2A, MLLT1, ADAM32, KCNK4, FYTTD1, H3C6, MCM7, CHMP6, MARCHF9,
LATS1, DGAT1, CIAO1, MRPL12, GSTM2, MTX1, ENTPD7, CFAP77, DHX9, AJM1, CA13, FNTB, FPGS, MRPS16, EIF5B, KCNQ3, AZI2, ARPC3, API5, CD6, ABLIM3, HM13, M1AP, EIF2S1, ETV5,
KPTN, DEPTOR, E2F5, RAB5IF, BLVRB, DDB1, IFFO1, ASIC5, MSRB2, CORO2A, VCF1, MIPEP, FCHO2, MIR145, CCDC28A, CIB2, CLASP2, HS1BP3, FLII, BCL2, GPR107, COX14, CHRND, GDA, ARHGAP39,
MIR375, CCDC42, LETM1, CNOT10, ISG20L2, BKGD, ARF4, COMMD1, LACTBL1, FZD5, IRAK4, KLF1, DLK2, GPR108, NASP, DMAC2, DTX3L, BCL2L1, GOT2, NDUFA3, FXR2, CSDC2, BCL6B, EIF2S3, C3orf80,
NCOR2, NIPSNAP2, HMGCS2, NAE1, CTCF, DLX2, CNN2, FDXACB1, MIR338, KIFC1, CELF5, GGA1, FAM50B, LSG1, DAZL, CABP1, FASN, MEFV, CYB561A3, ITCH, CTNNA3, FLVCR1, MRPL39, EXOSC6, HSPB6,
NCOA7, CCDC18, KIF24, MAT2A, FAM178B, CGAS, NAA16, B4GALT7, FGF7, LRRC24, MBLAC1, KBTBD13, COX17, MID1IP1, EML2, MINDY1, ABCB4, DSTYK, HNRNPH1, ERMP1, CHP1, ATP13A2, FAM3C, DUSP28, H2BC4,
C15orf40, FITM2, IFT122, CDK5, AVL9, CLEC18A, ARSG, GIMAP8, CCDC102A, ANKRD13D, ISCA1, EFCAB14, MAP1LC3B, GFRA4, ANTXR1, PGGHG, CD2BP2, ITGB1, B2M, KMT2A, AAAS, MICAL3, INTS15, ARHGEF39, MYO1H,
KCNU1, BRK1, G3BP1, HIBADH, ATP11A, CDC25A, BACC1, CEP164, ABCD1, FAM133B, CUTC, HTRA2, CCNA2, SLX9, MED18, EDRF1, C14orf119, MIR92A1, CBL, CFL1, ESCO1, CENPA, LINS1, CDC73, DDT,
CALCA, MIR191, CUX1, DOP1A, MRPS2, ARHGAP26, DPM2, ALDH8A1, ATOSA, NAA60, MRPS34, TSPOAP1, DENND4C, MIR24-2, ACOT11, DDX41, BBS2, KATNBL1, GCN1, IRS2, MIR19A, ANAPC7, ATP5F1D, FTSJ3, GATC,
ABCD4, MFSD8, EEF1AKMT2, AFMID, LRRC75A, DPY30, ACCSL, EPS15L1, ITPA, AP5B1, CABP2, FOSL1, KCTD6, CBY1, GNG10, GCLC, ATF7IP, MAGIX, BECN1, FRS3, DRC10, AOX1, CRISP2, EIF1B, TAFA2,
DTX4, ALKBH7, LTBP1, EEF2, CCNF, CDKN2A, KIFC2, EML3, MED4, MSL3, BTBD18, DDX46, MTMR12, CPSF7, MED11, DVL1, BRPF1, CFAP184, VPS35L, GBE1, ATF1, MBD4, EPM2A, MARS1, FAM32A,
ANKRD17, ATG16L2, GNPDA1, CDH10, GASK1B, MYO19, ADSS2, H4C14, ADGRB1, DVL2, ANKRD46, B9D1, ARHGAP30, CDH12, GNPDA2, ADHFE1, ATRAID, KPNA3, CWF19L2, B3GNT9, CDKL5, MIR425, MTDH, DUS3L, DERA,
KCNH1, B3GNT2, CYLD, EPHB3, CERK, MC3R, HEATR5B, ARK2N, ACTN1, DPH7, GAA, ENTPD6, ATXN2L, DCTN1, KIAA1328, FLOT1, EGLN3, ECSIT, C1orf53, MAD2L2, CEP162, ATP8A1, NAA20, LYZL6, ATF3,
C17orf78, CYREN, KDM7A, KDM3A, MIR2861, FBXL18, PABIR1, CFAP97D1, EIF2B5, HBQ1, GLTP, MEN1, MOB1A, APH1B, MIR449A, GPBP1L1, APPL1, C1orf50, ATP6V1E1, ETS2, ERMAP, MCM9, LOC100505767, EIF2AK1, CLPTM1,
ELL2, NABP1, NOPCHAP1, N4BP3, CILK1, ERBB3, METAP1D, ITM2C, FASTKD5, H4C1, CNNM2, DUSP23, MYORG, HAUS7, DDR1, DEFB114, LY6K, CYB5R3, CEP85, ENOPH1, CENATAC, MYC, CLEC4G, FOXO6, CXCR1,
EPPIN, ICAM2, DNM1L, EME2, MUC1, KEL, IFNB1, AMDHD1, AK3, CHKB, PRXL2C, MCPH1, MRPL4, ABCC8, LRRC71, MIF4GD, HSPA4, EXD2, DAPK2, CTBP1, C19orf12, ABHD14B, IDNK, ANP32B, CLUH,
IRAK2, HGFAC, ADGRB2, GABPB2, HAS2, BCLAF3, ATG16L1, BCL11A, MRPL20, AIRE, CEP152, CDK18, GOLPH3L, DGKA, TESMIN, HSD17B14, EGR1, ATMIN, CDC42BPG, CSK, ATP6V1D, HLA-DOA, LETM2, ATP5PB, ESS2,
NAGPA, CIBAR2, MGAT5, FBL, DHRS7B, GNG8, LDLRAD4, AKR1E2, CHRM1, FAM149B1, MRM2, H4C3, FBXO47, GOLGA2, USF3, GNG7, IFIT2, INO80, MYH11, CBFA2T3, CEBPD, FAM76B, FUT7, KRTCAP2, CETN3,
GOLGB1, MRPL30, RUBCNL, RIPOR3, CXCR4, DHFR, DRC8, CDK17, TSLIG3A, DHRS7, ALOXE3, MIR762, BRPF3, LTBP2, MXD3, MTRF1L, GATA3, GUCY1B2, GGT7, BUB1, ELF4, ATP11C, GABARAPL1, BICDL1, AGFG1,
FAM228B, IRF2BP2, AMH, AZIN1, FAM3A, CFAP96, CELF1, CNTNAP1, NCK1, CERCAM, CHRM5, ERAP1, MIDN, C9orf85, CAPNS1, FKBP2, CALHM5, CPZ, AAMP, FAM156A, RMC1, IST1, TENT5D, MIR17, ANKRD63,
ATG12, IPO9, LRRC15, MAST1, DCBLD1, CSMD3, CAB39, EIF3G, HLA-E, GNMT, MRPL45, CSN1S2BP, HIPK3, DCXR, MPDU1, BRD7, IWS1, MYLIP, GRN, CDK13, C5orf63, FAF1, MICAL2, MRPS33, MIR3960,
CCDC88A, H4C6, LYL1, AANAT, NAPA, ING2, ADSL, GNAI3, CUL5, LENG1, CHPF, FOSB, KLHL28, LY6G5B, CNNM3, LIG4, DENND6B, GOLT1A, CHST15, RETREG2, MOGS, ICAM5, CRB2, FNTA, CDC6,
ADNP2, MCAT, HDAC1, CTXN1, MSANTD1, CHMP7, C11orf86, EPOR, DIAPH1, DHX8, CAPN10, FBXO43, MGST3, GTF2F1, NAA35, HEPACAM2, C7orf57, COPS5, NDUFA12, HARS2, NABP2, EEF2KMT, ADAM17, ARHGEF12, ATAD1,
NDOR1, GRK5, DNAJC22, ADCK2, CARS2, CCIN, HOXC10, KIAA0586, CABYR, D2HGDH, EHD1, FCHSD2, ATP6V1A, BEST1, AKAP14, FAM222A, GIPC3, ACOT2, CPT2, LLGL1, LAMC1, FA2H, DDO, COL9A2, ICAM4,
TOGARAM1, HSPB9, CREBL2, MDC1, LTB4R2, CFTR, ASAP2, MC1R, CAPN2, ELF3, DPP8, ABCA1, MED14, FANCE, CHD1L, FUCA1, CYP2W1, IKBKG, JRK, H2AC25, APBA1, ENTPD5, BHLHE40, EPN2, FANCL,
ARHGEF16, CAPN8, INTS6L, ATG101, LRRN3, DIPK1A, CD55, GLIPR1L1, KLHL17, VEGFD, C9orf40, DHX15, MIR615, CATSPER4, HBEGF, GTPBP2, HYCC2, FMC1, CACNA1S, CDK2AP2, MPND, CA2, CNDP2, APLP2, MAP4,
HSD17B6, CSTF2, METTL25, COPS4, ANKLE1, DCP1A, EXOSC8, GNL3L, ERICH6B, BLTP2, EGR3, LIMK2, NADK, MIR449C, JUP, CLIP2, DUSP8, BANF1, FAM167B, BCDIN3D, DDB2, BOLA2, AMN, ADISSP, COA7,
IRF9, AHSA1, DENND2D, ALS2, CDK16, ESPN, MAN2B2, FIG4, MUS81, EMP3, GCC1, COASY, FNDC9, LARS2, ACOT9, MYO1D, MRGBP, DNAJC12, SLC33A2, ARID4A, CENPN, C5orf15, E4F1, LGR6, CAP1,
MBNL3, ASF1A, GRINA, MOB3B, MRPS23, C1orf52, NDUFA13, CHIT1, EEF2K, IFT46, ATG9B, BLOC1S4, ADGRF3, LPCAT4, KANSL1, H2BC21, FOXD2, CRB3, ME2, DAD1, BCAP31, FUT8, AURKAIP1, ARRDC2, GPRC5B,
GIN1, ESYT2, MPHOSPH6, DAZAP2, NAT9, MTHFS, DDX23, DNAJB9, KRTAP10-7, H2BC26, MIEF2, CLPP, FGD6, GRIK4, GTF3C6, COX19, CLCN2, BEND3, MPC2, GALNT10, MINPP1, GPR160, ALPL, LPCAT3, RFLNB,
BIRC3, BLOC1S3, HACL2, FNDC8, GAL3ST2, ERI1, DNAJC7, NCF1, MITD1, MIPOL1, ENDOV, AP4M1, MIR718, EPHA1, FXN, ARMC5, DDIAS, GNG3, LEO1, CCDC97, MIR17HG, LSM2, DCAF17, HHIPL1, C2orf42,
DUSP13B, LGALS8, CPLX2, DDX19A, ITIH1, CDIPT, CARMIL1, HARBI1, MAP3K15, ADRA2A, ILF2, CREBZF, CNIH1, ARRB2, CNTLN, ARHGDIA, ARID2, COG2, CHSY1, IVNS1ABP, CYCS, MSRA, MTMR6, ATOSB, ANKRD39,
MYO1C, KCNG3, FIMP1, DTWD2, MROH1, ARSB, IRGQ, GATA1, ARL2, GDI1, ANKRD40, MFSD2B, MAFA, EIF4A2, DCTN2, MYO10, ADSS1, ARL3, LIN54, CMTM6, CLHC1, GPATCH11, MAN1A1, MAD2L1, CRAMP1,
ACIN1, BMS1, MIS18BP1, FOXS1, BCCIP, GLYCTK, DENR, CAB39L, CAMTA1, NCKIPSD, ATOH8, ESYT1, CIDEB, BAMBI, FJX1, INPP1, H3-3B, MAP4K2, GTPBP4, CRYZ, HAL, CALR, DDX20, ASGR1, DDAH2,
MRGPRE, EIF1AD, FHOD3, ATP6V0D1, MYL12A, ADAR, ATL1, ITGA4, SNORC, MAP3K3, CEACAM1, MIR92B, CCDC110, ATOX1, JADE2, CCDC88C, GZF1, HEMK1, CIMIP5, COG1, BTG1, ADI1, GORASP2, KAT5, MSL1,
ABL1, KCNA7, ZNG1A, ASL, DDX5, CCDC181, B3GALT6, POGLUT2, APOBEC3B, ARFGAP1, C1QC, CYC1, HOGA1, ASRGL1, ARL5C, ALG5, CRK, KIDINS220, AKT1, MRPS18B, DGKZ, CIART, BCL2L13, LSM4, EXOSC4,
MBD1, CCR4, KXD1, FYB1, IRAK1, CRTAP, COL13A1, CCND2, CXXC1, FTO, ACRBP, BAG1, BZW2, ASCL5, FMR1, CENPB, FANCC, KEAP1, COPZ1, GDPD1, NCAPG, HAUS8, ENY2, BID, DPYSL5,
ERH, MEAF6, CMC2, FERRY3, GLA, BBC3, GPRASP2, CA14, KIF26B, DMTN, BORCS5, MAP4K5, AAMDC, MAST2, MAPT, COQ2, CSF3, ARL8B, MAPK9, FES, KIFC3, MPP2, GNAI2, ACTB, CDH23,
DEGS1, APMAP, FAM151B, CLTC, BAZ2A, COPRS, GRPEL2, DBNL, ABT1, ASB6, EHD3, GALNT1, MTMR9, KLHL15, FAM219A, INSL6, CCDC142, HDGF, LSM7, NCOA1, CS, CCDC126, CCNY, CCDC186, AMIGO3,
ATXN1L, MTF1, CSTL1, GRK2, N4BP2, CPNE3, LIMK1, C1QBP, MRPS25, ERCC5, GCSAM, APOLD1, PALS2, DTNBP1, ABTB2, DBF4, MYO9B, EIF1, HIC1, ADRM1, DCP1B, ACTR6, DDX59, CLPB, MADCAM1,
ADPRM, CNEP1R1, HES7, DNAJB5, DDX28, DUOXA1, HASPIN, ANKRD11, EHHADH, CDC40, ALPK1, BUD13, LAMA5, DPY19L4, NCAPG2, ALDH5A1, GMFB, BOLA1, CAMTA2, BTC, DIP2B, ALDH3A2, GDF5, DLX3, MTERF2,
CACNG5, BSND, CWH43, ALMS1, C11orf16, ABCB8, DDX11, BCL7A, CDK5RAP1, CTHRC1, FLACC1, ZFTA, ANKRD6, LYRM9, KIF18B, BPNT1, FAM171A2, ANLN, CLEC2D, MGAT4B, ADK, DACT3, APOO, GTPBP6, MIR148B,
LMTK2, MATR3, HSH2D, ADCK5, MORF4L1, CDK5R1, KAZALD1, ADRA2B, CFAP276, LRRC41, CCT6B, ABHD14A, GFI1B, H2AZ1, CYP1A1, GALT, GJC2, INKA1, LRCOL1, MTMR4, CAND2, CHD9, ING5, CAPN1, ABCC10,
ALDH7A1, MYL6, SGF29, MAN2C1, CNBD2, INTS1, HYOU1, CTDSP1, MBD3, FBXO3, DENND4B, IFNGR2, GIMAP5, ABCA3, ANKMY2, DEF6, ABTB1, MYO3B, REX1BD, LRRC49, ACAA2, CNNM4, CCT5, ABHD11, IL6R,
MEPCE, IAH1, EEF1E1, H4C9, CLN5, KIAA1191, ITSN2, ERFE, EID2B, GPAT2, JAK2, IMPA2, ASB4, CHST11, ITPR2, EIF2B4, ANKRD52, DNMT3A, LRCH1, BTBD10, GATAD1, FEN1, DDHD2, MVD, LDHA,
TRMO, FBXO42, KBTBD3, ADCY7, MYL12B, IFT140, NCAM2, LTB, CCNC, MIX23, LSMEM1, CIZ1, CDKL4, GAREM1, C12orf57, DNAJC17, ACYP2, CCNB1, CDKL3, ATG13, BCL7C, LRMDA, C1QL4, CSPP1, SELENOI,
MRPL9, CBX4, MRPS12, LAS1L, TMEM94, ENDOD1, DUSP12, LSM11, C1R, CCDC6, FRG1, NBN, CYB561, DSEL, MND1, CCDC88B, C12orf56, ALG10B, METTL17, ISOC2, DNLZ, DNAJC11, HMG20A, GBP3, CCDC83,
DYNC1LI2, CERS2, MUM1, DUS1L, IL9R, DDIT4, EIF4A1, DHRS1, DHX16, FYB2, H6PD, CENPC, LIAT1, ARHGAP45, ACTR1B, CSNK2A2, EHD2, ABR, DET1, CCT6A, LPXN, H4C11, EP400, DRC12, LRRC66,
HIF1AN, ELOVL4, GNA14, ACE, CAPRIN2, KCTD3, H2AC11, ASNSD1, HROB, DYRK3, CTBP2, C4orf46, LARP1B, ARMH3, FAM43A, BAK1, DERL1, ACBD4, ELN, ARRB1, MIR18A, GLOD5, ATP6V1G2, COX5A, METTL5,
ESR2, KLC2, AASDHPPT, NCKAP1, NAT8, CDH24, FAM234B, CDKN2B, ATP1A1, HSCB, BTN1A1, ALDH16A1, ASIC1, EXTL3, LRIG2, MDH1, DNM1, LSR, HIPK1, ATP6V0E2, B3GLCT, FBXO34, GPR3, CUEDC1, KIAA1549,
PWWP3B, CLDN20, CCT7, EMILIN2, ATP2C2, ABHD18, HAPLN2, DHX58, MAZ, LYSMD1, DALRD3, IFT88, DNAJB2, DUSP5, CEBPB, NDEL1, ARMC9, GADD45A, FBXL6, COPG1, LMOD3, AUP1, CEBPA, GALNT4, ABRAXAS1,
GYS1, CPSF4, EGR2, LGI4, MIR27A, MST1R, BTNL10P, MPC1, MIR3065, ODR4, ANGPTL6, GLIS2, HOMER3, H2AX, ABCC5, IDH3G, ELOVL1, FADS3, HNRNPUL1, DHX37, RIPOR1, DNAAF9, CDC34, MYO7A, CDPF1,
ADAM5, ITLN1, AMMECR1L, EIF4E2, MIR129-1, AP3S1, STUM, LYRM7, ANKRD35, FBXO30, ICMT, MTERF1, CHEK2, CMAS, EIF5A, EXD1, ETFDH, ELF5, MARCHF5, CYTH1, KDM3B, FLYWCH1, DAP3, HAP1, EMC7,
GART, RBIS, IFITM3, CNOT3, DRC2, HCRTR1, ITPKB, MAN2A2, EML6, ASB16, KLF7, FADD, ATPSCKMT, ITPRIP, CFAP210, IMPDH1, MIRLET7I, ARL4D, ABHD4, DAXX, NCKAP1L, ZFTRAF1, DGCR6, LIF, C16orf90,
CASP2, KCTD18, BTG2, DEXI, INSYN2B, MGARP, MBTD1, ATXN3, ASH2L, KLHL20, ITGA10, GPATCH3, EIF3J, EPHB6, GTSF1L, B9D2, ARTN, FXYD3, MED20, HTR3B, CIROZ, MAP3K5, EFNB1, MIR130A, FZD7,
CRYBA2, C2CD4D, IARS2, MEIS3, VSIR, ISLR2, LASP1, NDC1, DUS2, CDK9, CCDC124, CEP57, CENPS, EFEMP2, MTARC2, CREB1, KMT2E, TEDC1, MAD1L1, MSH4, MEGF10, ABHD5, ISYNA1, KIF23, FBXO7,
DEPDC1B, NAPRT, METTL21A, METTL8, XTBD1, FAAP100, MTIF2, ANGPT1, CCDC73, COX15, CLCN3, ECT2L, DUSP1, C4orf33, DDX18, AP5S1

Gene set: RAD21_MEL cell line_mm9_2
